Organism: Homo sapiens
Source: ChEA3 tissue library, muscle
Content: genes co-expressed with the factor in samples of this tissue

Co-expressed genes (299):
POPDC1, EDDM3A, PIK3R3, HRK, SYNPR, LRRC10, RPL5P19, IGSF9B, SYNPO2L, RPS29P2, PRSS45P, GPR22, NUTM2D, SLC27A6, MLIP, SPATA19, ABCC6, PRSS42P, KRT17P8, FHL2, PVRIG, GPRIN3, TRAV16, TNRC6C, COL9A1,
KCNK3, FILIP1, HIPK2, FHOD3, BTBD18, NUTM2B, DYNC1LI1, CNOT11, FITM2, UBE2H, MRPS21P9, FAM78A, GAB1, MYO18A, GATAD2B, CUX2, KRTAP10-13P, LMTK2, WNK1, OBSCN, RP11-317O24.3, CES2, SEC14L5, SCGB2B2, KRABD2,
MINDY1, YPEL2, OR4F2P, PTPRM, TP53INP2, KIF13A, SPATC1, AQP12A, PROX1, MAVS, SPDYE10, SPDYE16, SLC2A11, LDB3, ABLIM1, HRH2, LDLRAD4, CASZ1, STRIP2, ATXN1, BBOX1, KMT2D, MAP4, ZNF592, RP11-788M5.3,
HRC, KIAA0232, DPF3, STAG3, CXCR6, NIBAN1, ASAH1, RALGPS1, PTPN21, NUTM2A, SLC5A1, MYOM1, CUX1, UBAP1L, RGS6, RBM20, CASTOR2, MYO18B, STYXL2, AF121897.4, RPL23AP40, AKAP6, LEFTY2, GPATCH8, EIF4HP2,
INSR, RP11-417N10.5, PAFAH1B1, GJC1, HSPB7, TLCD4, PPARGC1B, TOM1L2, ITIH6, RP5-996D20.3, RP11-1174L13.2, KAT6B, NANOGP4, AC002366.3, FAM193A, ATP2A2, CYP2A6, IQSEC1, ALPK3, OR13C8, SVIL, DDX18P5, STAG3L3, CREBBP, AC068657.2,
HERC2, TRAK1, RP3-472M2.2, TACC2, STAG3L5P, RCAN2, RPL7L1P10, PPP1R14C, CYP2D6, RP11-166O4.4, KDM3B, ISCUP1, BTG1P1, EXTL1, QKI, KRTAP10-12, CIB4, RYR1, ZBTB12BP, IRGQ, ACAP1, TMEM245, MEF2A, RP11-759F5.1, PKIG,
DMD, AC024162.2, GFOD1, RP11-849F2.7, CTNNA3, RPL12P22, PHB1P5, RIMS4, RPS20P21, RIC3, FHIP1A, RPL39P28, CH17-472G23.4, OSBP2, OSTCP8, FAM186B, KALRN, ARL5A, PKD1L1, KLHL24, SLC35G6, ZKSCAN2, SSH2, LRRC37A2, BTRC,
IDH3A, TBC1D8, RP11-46I8.4, RPL18P10, TTN, VN1R108P, ZFPM2, HUWE1, TNRC6A, HDAC5, C1GALT1P1, SPEG, ZXDC, RP11-793H13.12, DNMT3A, KRT18P62, CECR2, PIK3R1, KLF4P1, BPIFB5P, TTBK2, ZBTB16, YPEL1, RTBDN, RGP1,
TCF3P1, ST6GAL1, AL590762.11, PLXNA4, EDDM3DP, SLC13A4, AL133247.3, MAST4, EPS15, LARP4B, ATP8A2P2, ZNF532, PRDM2, XPNPEP3, ZNF710, RAB21, DIP2A, PGPEP1, XPO6P1, PLN, AC107083.1, PIP5K1B, HECTD4, HEATR9, CTNND2,
USP6, KIAA1217, KRT18P5, ADAM1B, SORBS2, AC002400.1, EHD3, OR52B6, MYOZ2, SETP10, AC092642.1, UBN2, LARP7P4, PTCHD3P2, TNNI3K, RPL39P40, NDUFA3P2, RP1-196A12.1, ATOSA, CPEB4, PDE4DIP, SRCAP, MYH7B, STAG3L2, PIK3C2B,
DRC5, RPL7P21, CMYA5, DENND2C, SPDYE2, CCDC9B, MASP2, CTD-2265D6.2, SPDYE6, CDC42EP3P1, PLAGL2, CLASP1, LRRC49, FBXO42, EP300, NDUFB5P2, RBM33, YY1P1, AMELX, ITGAD, FBXW12, PRSS44P, CAND2, AFF1, UBR3,
ECM1P1, SPATA31G1, AQP12B, TNRC6B, PER3, SNX27, RC3H1, AIMP1P1, VWA8, ACTN2, FLCN, RP11-451F20.1, RBM24, SEPTIN1, ASPSCR1, RILPL1, HMGB1P23, AC104451.2, RP11-213G2.3, MRTFB, SLC44A5, SH3GL1P1, AGO1, TMPRSS5

Transcription factor: NANOGP8 (Nanog homeobox retrogene P8)
